# ACTL6A

Organism: Homo sapiens
Source: miEAA, miRTarBase mature

microRNAs (4):
- hsa-miR-18a-5p
- hsa-miR-206
- hsa-miR-25-3p
- hsa-miR-24-3p
